Organism: Sus scrofa
Source: Gene Ontology annotations
Aspect: biological process
Evidence codes: IEA electronic annotation

Genes annotated directly (2):
- CD81 (CD81 molecule): involved in, IEA
- CSF1R (colony stimulating factor 1 receptor): involved in, IEA

Further genes annotated to more specific terms (20):
- AKIRIN1 (akirin 1)
- C3AR1 (complement C3a receptor 1)
- C5 (complement C5)
- C5AR1 (complement C5a receptor 1)
- CMKLR1 (chemerin chemokine-like receptor 1)
- CSF1 (colony stimulating factor 1)
- EMILIN1 (elastin microfibril interfacer 1)
- LOC100737180 (C-X-C motif chemokine 17)
- LOC110260995 (C-X-C motif chemokine 17-like)
- MDK (midkine)
- MIF
- MMP14 (matrix metallopeptidase 14)
- MSTN (myostatin)
- MTUS1 (microtubule associated scaffold protein 1)
- P2RY12 (purinergic receptor P2Y12)
- PTK2B (protein tyrosine kinase 2 beta)
- RARRES2 (retinoic acid receptor responder 2)
- STAP1 (signal transducing adaptor family member 1)
- TNFSF18 (TNF superfamily member 18)
- TREM2 (triggering receptor expressed on myeloid cells 2)

GO term: regulation of macrophage migration
Any process that modulates the frequency, rate or extent of macrophage migration.
Identifier: GO:1905521
Parent terms: is a regulation of mononuclear cell migration
Regulates: regulates macrophage migration
Child terms with annotated genes: regulation of macrophage chemotaxis (16); regulation of microglial cell migration (4); negative regulation of macrophage migration (4); positive regulation of macrophage migration (13)
